# ethanolaminephosphotransferase activity

Organism: Saccharomyces cerevisiae S288C
Source: Gene Ontology annotations
Aspect: molecular function
Evidence codes: EXP inferred from experiment; IDA direct assay; IEA electronic annotation; IMP mutant phenotype; RCA reviewed computational analysis

Catalysis of the reaction: CDP-ethanolamine + 1,2-diacylglycerol = CMP + a phosphatidylethanolamine.

Genes annotated directly (1):
- EPT1 (bifunctional diacylglycerol cholinephosphotransferase/ethanolaminephosphotransferase): enables, EXP PMID:1847919; IDA PMID:2848840; IMP PMID:2848840; IEA; 2 more

Identifier: GO:0004307
Parent terms: is a CDP-alcohol phosphatidyltransferase activity
